# N-acylphosphatidylethanolamine metabolic process

Organism: Homo sapiens
Source: Gene Ontology annotations
Aspect: biological process
Evidence codes: IBA biological aspect of ancestor; IDA direct assay; IEA electronic annotation; ISS sequence or structural similarity

The chemical reactions and pathways involving N-acylphosphatidylethanolamines. An N-acylphosphatidylethanolamine is a phosphatidylethanolamine substituted at nitrogen by an acyl group.

Genes annotated directly (9):
- ABHD4 (abhydrolase domain containing 4, N-acyl phospholipase B): involved in, ISS
- NAAA (N-acylethanolamine acid amidase): involved in, IDA PMID:22825852
- NAPEPLD (N-acyl phosphatidylethanolamine phospholipase D): involved in, IDA PMID:25684574; IBA; IEA
- PLA2G4E (phospholipase A2 group IVE): involved in, IDA PMID:29447909
- PLAAT1 (phospholipase A and acyltransferase 1): involved in, IDA PMID:22825852; IDA PMID:27623847; IBA; IEA
- PLAAT2 (phospholipase A and acyltransferase 2): involved in, IDA PMID:22825852; IBA; IEA
- PLAAT3 (phospholipase A and acyltransferase 3): involved in, IDA PMID:22825852; IBA; IEA
- PLAAT4 (phospholipase A and acyltransferase 4): involved in, IDA PMID:22825852; IBA; IEA
- PLAAT5 (phospholipase A and acyltransferase 5): acts upstream of or within, IDA PMID:19000777 | involved in, IDA PMID:22825852; IBA; IEA

Identifier: GO:0070292
Synonyms: N-acylphosphatidylethanolamine metabolism; NAPE metabolic process; NAPE metabolism
Parent terms: is a phosphatidylethanolamine metabolic process
